# Mitochondrial Complex Iii Deficiency

Organism: Homo sapiens
Source: Harmonizome dataset DisGeNET Gene-Disease Associations
Set type: disease
Association: gene-disease associations curated from genetic association studies
Measurement: genetic association by data aggregation from genome-wide association and other genetic association studies

Genes (11):
LYRM7, UQCRB, UQCRQ, LBHD1, UQCC2, BCS1L, TTC19, MT-CYB, UQCRC2, UQCC3, CYC1

Link: https://www.disgenet.org/browser/0/1/0/C1852372
